Organism: Pseudomonas aeruginosa PAO1
Source: Gene Ontology annotations
Aspect: molecular function
Evidence codes: IBA biological aspect of ancestor; IEA electronic annotation

Genes annotated directly (1):
- birA (biotin--protein ligase): enables, IEA; IBA

GO term: biotin--[biotin carboxyl-carrier protein] ligase activity
Catalysis of the reaction: ATP + biotin + L-lysyl-[protein] = AMP + diphosphate + H+ + N(6)-biotinyl-L-lysyl-[protein].
Identifier: GO:0004077
Synonyms: biotin-protein ligase activity
Parent terms: is a ligase activity, forming carbon-nitrogen bonds; is a catalytic activity, acting on a protein
